microRNA set: Samd8
Species: Mus musculus
Database: miEAA, miRTarBase mature

microRNAs (26):
mmu-miR-105, mmu-miR-10a-5p, mmu-miR-10b-5p, mmu-miR-1192, mmu-miR-1896, mmu-miR-1971, mmu-miR-1981-5p, mmu-miR-212-5p, mmu-miR-290a-5p, mmu-miR-291a-3p, mmu-miR-292a-5p, mmu-miR-294-3p, mmu-miR-295-3p, mmu-miR-302a-3p, mmu-miR-302b-3p, mmu-miR-302d-3p, mmu-miR-3065-5p, mmu-miR-3082-5p, mmu-miR-3087-3p, mmu-miR-30e-5p, mmu-miR-3110-5p, mmu-miR-339-5p, mmu-miR-3470b, mmu-miR-495-3p, mmu-miR-5125,
mmu-miR-706
